fatty acid elongation, monounsaturated fatty acid
Saccharomyces cerevisiae S288C, Gene Ontology annotations

Elongation of a fatty acid chain into which one C-C double bond has been introduced.

Identifier: GO:0034625
Parent terms: is a fatty acid elongation, unsaturated fatty acid
Aspect: biological process
Evidence codes: IBA biological aspect of ancestor

Genes annotated directly (3):
- ELO1 (fatty acid elongase ELO1): involved in, IBA
- ELO3 (fatty acid elongase ELO3): involved in, IBA
- ELO2 (fatty acid elongase ELO2): involved in, IBA
